Scc2-Scc4 cohesin loading complex
Danio rerio, Gene Ontology annotations

A eukaryotically conserved heterodimeric protein complex (comprising adherin and the chromatid cohesion factor MAU2/Scc4/Ssl3) required for the loading of a cohesin, complex onto DNA.

Identifier: GO:0090694
Synonyms: Mis4-Ssl3 cohesin loading complex
Parent terms: is a SMC loading complex
Aspect: cellular component
Evidence codes: IBA biological aspect of ancestor

Genes annotated directly (2):
- nipbla (NIPBL cohesin loading factor a): part of, IBA
- nipblb (NIPBL cohesin loading factor b): part of, IBA
